Phenotype: Rickets
Organism: Homo sapiens
Source: Human Phenotype Ontology gene annotations
Rickets is divided into two major categories including calcipenic and phosphopenic. Hypophosphatemia is described as a common manifestation of both categories. Hypophosphatemic rickets is the most common type of rickets that is characterized by low levels of serum phosphate, resistance to ultraviolet radiation or vitamin D intake. There are several issues involved in hypophosphatemic rickets such as calcium, vitamin D, phosphorus deficiencies. Moreover, other disorder can be associated with its occurrence such as absorption defects due to pancreatic, intestinal, gastric, and renal disorders and hepatobiliary disease. Symptoms are usually seen in childhood and can be varied in severity. Severe forms may be linked to bowing of the legs, poor bone growth, and short stature as well as joint and bone pain. Hypophosphatemic rickets are associated with renal excretion of phosphate, hypophosphatemia, and mineral defects in bones. The familial type of the disease is the most common type of rickets.
Identifier: HP:0002748
Synonyms: Weak and soft bones
Parent terms: is a Reduced bone mineral density
Child terms with annotated genes: Hypophosphatemic rickets (25); Rickets of the lower limbs (3)

Genes with this phenotype in their diseases (30):
- AKR1D1 (aldo-keto reductase family 1 member D1): Congenital bile acid synthesis defect type 2 (ORPHA:79303, occasional)
- ALPL (alkaline phosphatase, biomineralization associated): adult hypophosphatasia (OMIM:146300)
- ATP6V0A4 (ATPase H+ transporting V0 subunit a4): renal tubular acidosis, distal, 3, with or without sensorineural hearing loss (OMIM:602722, 2/9)
- ATP7A (ATPase copper transporting alpha): Occipital horn syndrome (ORPHA:198, frequent)
- ATP8B1 (ATPase phospholipid transporting 8B1): progressive familial intrahepatic cholestasis type 1 (OMIM:211600, 25/33)
- BAAT (bile acid-CoA:amino acid N-acyltransferase): bile acid conjugation defect 1 (OMIM:619232, 2/7)
- CLCN5 (Cl-/H+ antiporter 5): X-linked recessive hypophosphatemic rickets (OMIM:300554); Dent disease type 1 (OMIM:300009)
- CLDN16 (claudin 16): renal hypomagnesemia 3 (OMIM:248250, 2/24)
- CTNS (cystinosin, lysosomal cystine transporter): nephropathic cystinosis (OMIM:219800, 13/15); Infantile nephropathic cystinosis (ORPHA:411629, very frequent); juvenile nephropathic cystinosis (OMIM:219900)
- CYP27B1 (cytochrome P450 family 27 subfamily B member 1): Hypocalcemic vitamin D-dependent rickets (ORPHA:289157, obligate); vitamin D-dependent rickets, type 1A (OMIM:264700, 5/5)
- CYP2R1 (cytochrome P450 family 2 subfamily R member 1): Hypocalcemic vitamin D-dependent rickets (ORPHA:289157, obligate); vitamin D hydroxylation-deficient rickets, type 1B (OMIM:600081)
- DMP1 (dentin matrix acidic phosphoprotein 1): hypophosphatemic rickets, autosomal recessive, 1 (OMIM:241520)
- EHHADH (enoyl-CoA hydratase and 3-hydroxyacyl CoA dehydrogenase): Fanconi renotubular syndrome 3 (OMIM:615605)
- FARSB (phenylalanyl-tRNA synthetase subunit beta): Rajab interstitial lung disease with brain calcifications 1 (OMIM:613658, 1/1)
- FGF23 (fibroblast growth factor 23): Autosomal dominant hypophosphatemic rickets (ORPHA:89937, frequent); autosomal dominant hypophosphatemic rickets (OMIM:193100)
- HLA-DQA1 (major histocompatibility complex, class II, DQ alpha 1): celiac disease (OMIM:212750)
- HLA-DQB1 (major histocompatibility complex, class II, DQ beta 1): celiac disease (OMIM:212750)
- HNF4A (hepatocyte nuclear factor 4 alpha): Fanconi renotubular syndrome 4 with maturity-onset diabetes of the young (OMIM:616026, 1/1)
- HSD3B7 (hydroxy-delta-5-steroid dehydrogenase, 3 beta- and steroid delta-isomerase 7): congenital bile acid synthesis defect 1 (OMIM:607765, 5/13)
- NEUROG3 (neurogenin 3): congenital malabsorptive diarrhea 4 (OMIM:610370, 1/1)
- OCRL (OCRL inositol polyphosphate-5-phosphatase): oculocerebrorenal syndrome (OMIM:309000)
- PHEX (phosphate regulating endopeptidase X-linked): X-linked hypophosphatemia (ORPHA:89936, very frequent); X-linked dominant hypophosphatemic rickets (OMIM:307800, 2/2)
- RNU4ATAC (RNA, U4atac small nuclear): Microcephalic osteodysplastic primordial dwarfism types I and III (ORPHA:2636, very frequent)
- RRM2B (ribonucleotide reductase regulatory TP53 inducible subunit M2B): Rod-Cone Dystrophy, Sensorineural Deafness, and Fanconi-Type Renal Dysfunction (OMIM:268315, 4/6)
- SLC2A2 (solute carrier family 2 member 2): glycogen storage disease due to GLUT2 deficiency (OMIM:227810, 1/3); Fanconi-Bickel syndrome (ORPHA:2088, frequent)
- SLC34A1 (solute carrier family 34 member 1): Fanconi renotubular syndrome 2 (OMIM:613388, 2/2)
- SLC34A3 (solute carrier family 34 member 3): hereditary hypophosphatemic rickets with hypercalciuria (OMIM:241530)
- SLC4A1 (solute carrier family 4 member 1 (Diego blood group)): renal tubular acidosis, distal, 4, with hemolytic anemia (OMIM:611590)
- TJP2 (tight junction protein 2): hypercholanemia, familial 1 (OMIM:607748)
- VDR (vitamin D receptor): vitamin D-dependent rickets, type 2A (OMIM:277440, 1/1)

Genes in whose patients this phenotype was looked for and not seen (1):
- GATM : Fanconi renotubular syndrome 1 (OMIM:134600, 0/28)

Further genes annotated to more specific terms (16):
- ABCC6 (ATP binding cassette subfamily C member 6)
- ALK (ALK receptor tyrosine kinase)
- BRAF (B-Raf proto-oncogene, serine/threonine kinase)
- ENPP1 (ectonucleotide pyrophosphatase/phosphodiesterase 1)
- FAH (fumarylacetoacetate hydrolase)
- GATM (glycine amidinotransferase)
- HRAS (HRas proto-oncogene, GTPase)
- KRAS (KRas proto-oncogene, GTPase)
- NAB2 (NGFI-A binding protein 2)
- NDUFAF6 (NADH:ubiquinone oxidoreductase complex assembly factor 6)
- NRAS (NRAS proto-oncogene, GTPase)
- POLRMT (RNA polymerase mitochondrial)
- RAF1 (Raf-1 proto-oncogene, serine/threonine kinase)
- SOX5 (SRY-box transcription factor 5)
- STAT6 (signal transducer and activator of transcription 6)
- ZEB2 (zinc finger E-box binding homeobox 2)
